# protein-containing complex assembly

Organism: Dictyostelium discoideum
Source: Gene Ontology annotations
Aspect: biological process
Evidence codes: IEA electronic annotation; IMP mutant phenotype; ISS sequence or structural similarity

The aggregation, arrangement and bonding together of a set of macromolecules to form a protein-containing complex.

Genes annotated directly (7):
- DDB_G0272620 (hypothetical protein): acts upstream of or within, IMP PMID:29844016
- DDB_G0280243 (hypothetical protein): involved in, IEA
- cox11 (cytochrome c oxidase assembly protein): acts upstream of or within, ISS
- DDB_G0284249 (peptidase M41, FtsH domain-containing protein): acts upstream of or within, ISS
- DDB_G0274013 (hypothetical protein): acts upstream of or within, IMP PMID:29844016
- gnt4 (GlcNAc transferase): involved in, ISS (has output CBF3 complex)
- DDB_G0281521 (AAA ATPase domain-containing protein): involved in, IEA

Further genes annotated to more specific terms (291):
DDB_G0275973, DDB_G0269830, DDB_G0286765, DDB_G0269022, DDB_G0289421, H3v1, forB, DDB_G0273231, snrpC, bdp1, rpa49, CSN8, snrpD2, DDB_G0286045, hatC, forH, mdn1, prp18, eIF5, DDB_G0278571, DDB_G0295715, DDB_G0292818, DDB_G0284507, rps28, gtf2a2,
DDB_G0279205, nhe1, mrt4, pgtA, DDB_G0289203, hbx5-1, lsm4, DDB_G0288609, DDB_G0268042, DDB_G0288569, pppA, sf3b1, DDB_G0277011, DDB_G0293480, cenB, DDB_G0269760, DDB_G0278459, ampA, cchl, pfdn5, rrs1, gemin5, DDB_G0267948, tbcB, fsjB,
DDB_G0288903, racB, hspI, hatB, phyA, forA, efa1B, taf6, DDB_G0282483, DDB_G0292722, DDB_G0284021, DDB_G0268982, prpf6, DDB_G0290301, DDB_G0278269, usp39, DDB_G0278819, racG, DDB_G0276213, eIF3s10, tubC, DDB_G0291896, bcs1lB, lyrm7, atp12,
dr1, snrpE, DDB_G0273597, ndufs4, DDB_G0287769, xab2, prpf4B, arcC, DDB_G0278063, DDB_G0293946, myoE, eIF3s5, DDB_G0269502, hspK, eIF3s1, DDB_G0277369, DDB_G0271292, DDB_G0273147, DDB_G0274405, DDB_G0278587, forF, eIF3s4, DDB_G0291285, DDB_G0287165, hatA,
prpf8, DAip1, H4b, mlcE, DDB_G0272302, arpC, adrm1-2, DDB_G0284147, arpB, DDB_G0279285, phdA, eIF3s2, strap, DDB_G0270818, wipA, hbx5-2, taf7, arcA, rps19, DDB_G0277307, DDB_G0269304, gnt1, DDB_G0272951, DDB_G0268572, DDB_G0274695,
DDB_G0287005, spt6, DDB_G0290599, eIF6, gtf2b, prpf39, phr2AB, agtA, eif3d, rpsA, pfdn3, DDB_G0268126, DDB_G0285313, vasP, pakD, clmA, DDB_G0289547, DDB_G0280889, cwc2, H1, gtf2h5, psmG2, cand1, hipA, DDB_G0271812,
rvb1, sky1, chcA, forE, DDB_G0281505, DDB_G0271358, rvb2, ascc3l, DDB_G0269800, ctnA, DDB_G0283355, snrpD3, DDB_G0286365, DDB_G0269220, DDB_G0290801, DDB_G0289545, psmG4, rps14, DDB_G0268990, DDB_G0293938, mgp1, DDB_G0269300, eIF3s8, DDB_G0282901, DDB_G0288007,
DDB_G0267572, tbcE, adrm1-1, arcB, psmD9, DDB_G0287815, taf9, H3c, DDB_G0272686, psmG1, taf11, pkbA, DDB_G0269370, cdc45, psmG3, gemin2, DDB_G0274961, midA, esf2, DDB_G0289475, DDB_G0283973, taf12, mtaA, spc98, spc97,
DDB_G0292878, eIF3s6ip, DDB_G0274723, DDB_G0287639, arcE, bxdc1, tbcA, DDB_G0273679, DDB_G0274953, taf1, DDB_G0279697, arcD, elmoE, bcs1lA, DDB_G0276805, u2af2, pho2A, capB, DG1104, nap1, eIF3s12, DDB_G0270738, hspL, myoD, DDB_G0289011,
DDB_G0287347, forD, sapA1, H3v2, DDB_G0288831, DDB_G0276895, DDB_G0276085, aif, docD, DDB_G0269302, bxdc2, DDB_G0292144, DDB_G0267866, asf1, nubpl, DDB_G0291852, nup98, gpaB, eIF2s2, prpf31, krsA, kctd9, ddx20, isy1, DDB_G0269060,
DDB_G0285873, eif2G, rpl5, crop, pakA, sf3a2, eIF3s9, cdc123, rasC, myoG, tbcD, H3b, DDB_G0287633, DDB_G0293308, myoF, DDB_G0273139, DDB_G0272460, acn9, mlcR, ccdc94, srp19, eIF3s6, mhcA, brf1, pten,
H4a, eIF3s3, pwp2, tbcC, DDB_G0271676, racE, phlp1, DDB_G0279093, xrcc3, DDB_G0273611, H3a, DDB_G0276777, DDB_G0285861, nudE, clc, snrpD1

Identifier: GO:0065003
Synonyms: cellular protein complex assembly
Parent terms: is a cellular component assembly; is a protein-containing complex organization
Child terms with annotated genes: SRP-dependent cotranslational protein targeting to membrane, signal sequence recognition (1); tubulin complex assembly (7); NADH dehydrogenase complex assembly (9); SCF complex assembly (5); COP9 signalosome assembly (1); cytochrome complex assembly (15); protein-RNA complex assembly (84); myosin filament assembly (8); mitochondrial respiratory chain complex assembly (35); respiratory chain complex II assembly (5); proteasome assembly (11); pore complex assembly (2); clathrin coat assembly (4); chaperone-mediated protein complex assembly (7); protein polymerization (51); protein complex oligomerization (23); kinetochore assembly (10); protein-DNA complex assembly (37); proton-transporting two-sector ATPase complex assembly (11); DNA repair complex assembly (4); heterotrimeric G-protein complex assembly (1); eukaryotic translation initiation factor 2 complex assembly (1); RNA polymerase I assembly (1); RNA polymerase II core complex assembly (2); RNA polymerase III assembly (1)
